Organism: Homo sapiens
Source: ChEA3 tissue library, breast
Content: genes co-expressed with the factor in samples of this tissue

Co-expressed genes (300):
GRAMD1A, MAP1S, ATN1, ZNF865, PAK4, EHMT2, MED25, NCOR2, TNRC18, SAMD4B, ATP13A1, INTS1, FBRSL1, SIX5, CIC, BAHCC1, KMT2B, SCAF1, ZMIZ2, PTPRF, LRP3, ZNF213, PTPN23, TESK1, NFIC,
FKBP8, FIZ1, PRR12, PIP5K1C, ZC3H3, SYMPK, FZR1, WDTC1, CAPN15, SNAPC4, EFS, WNK2, EPN1, MAP3K11, AHDC1, ZSWIM4, ARHGEF10L, SMARCA4, MAU2, PPAN-P2RY11, LZTS2, ZNF358, PIGQ, RP11-514P8.6, TEAD3,
ARHGAP33, LMF2, HSF1, NUMA1, MGRN1, PLXNB3, PKD1P6, FAAP100, TECPR1, IRF2BP1, DGKZ, POLRMT, ZNF628, SUPT5H, ZNF777, LTBP3, SCRIB, MAP3K10, TYK2, MED16, CAPN10, PPP1R12C, PKD1, WDR24, WIZ,
MAP2K7, RNPEPL1, PPARD, ATP13A2, LRCH4, HGS, GAA, CAMSAP3, SF3A2, AGRN, FBXO46, BICRA, STRN4, AL049829.1, OBSL1, MED12, TNK2, NOTCH3, CTBP1, SLC2A4RG, MIB2, IL17RC, PRRC2A, CACFD1, FBXL14,
SLC12A7, DMWD, RAB11B, TMEM259, STK25, RP11-1212A22.1, SCAP, PLD3, PARP10, TLE2, FASTK, IRX3, PRR36, ARHGAP39, RUSF1, SPPL2B, CAMTA2, BTBD2, RNF31, CLCN7, EPHB3, NCKAP5L, MIER2, PHRF1, CEP170B,
PLEKHH3, SLC38A10, LGALS3BP, SMO, TUBGCP6, TSC2, LRP5, ATG2A, B4GALNT4, KRABD3, PELP1, MROH1, BRD4, MDFI, MIIP, RING1, NEURL4, TAF1C, ANKRD11, RHOT2, PPP1R16A, SCAMP4, PPP1R37, HDAC5, SBK1,
GLIS2, CDC42EP1, CUL7, BAG6, ABHD17A, SBNO2, PKD1P1, SH2B2, INPP5E, RALGDS, CABIN1, CASKIN2, CPSF1, CHERP, DCAF15, PRAG1, MEX3A, ANO8, ARVCF, TMEM214, HIP1R, FBXW5, PFKL, MAST2, PACS2,
REPIN1, PLXNB2, HDAC10, ASB16, PLEKHG6, MAP3K6, TBC1D10B, DUS1L, TMEM8B, ARHGEF19, SHKBP1, SRCAP, ZNF205, FBXL19, SGSM3, PLEKHM2, ADGRL1, ARMC5, DDR1, DGKQ, TCIRG1, HECTD3, RP11-958N24.1, TMEM94, DTNB,
GPAA1, SUN2, RERE, ZBTB7B, SHARPIN, UBALD1, RABL6, DMPK, AARS2, CDC42BPG, AGAP3, CC2D1A, CLSTN3, PTOV1, ANAPC2, CPTP, ARID5A, ZNF444, RAVER1, SOX10, NFIX, DHX34, PICK1, DIPK1B, GPSM1,
CEP131, LRFN4, MARCKSL1, NUCB1, PEX6, OGFR, TCF7L1, TRIM8, TRABD, DNM2, LZTR1, NRBP2, NCDN, CNKSR1, CHTF18, MEN1, TAF6, ACTN4, ZNF574, ISYNA1, OPLAH, RFNG, MCRIP1, SLC22A17, KCTD13,
TP53I11, TMEM86B, RAB43, CADM4, SRF, WDR6, PGAP6, PACS1, SIPA1L3, TSPOAP1, ZDHHC1, SAMD10, WDR81, INPPL1, RAI1, BARX2, XAB2, ZSCAN18, ARHGEF17, CUL9, ARFGAP1, MLLT1, HCFC1, RTEL1-TNFRSF6B, FHIP2B,
FRMD8, ALG12, CICP14, SEMA6C, TAB1, PWWP2B, DUSP8, OBSCN, CFAP410, EVI5L, ZFTRAF1, PCNX3, TMCO4, LMF1, SP2, ZNF775, ACE, BCAM, SORBS3, ZNF316, AP5B1, TLE5, ASAP3, FAM234A, C1orf159

Transcription factor: FOXP4 (forkhead box P4)
